# ZBTB25 human tf ARCHS4 coexpression

Organism: Homo sapiens
Source: Enrichr library ARCHS4 TFs Coexp
Set type: genes whose expression correlates most with the named gene across public RNA-seq samples
Resource: http://amp.pharm.mssm.edu/archs4

Genes (299):
ABCA9, ABHD1, AC016712.1, AC025335.1, AC073065.3, AC110926.4, AC111200.2, AC156455.2, ACOT11, ADAMTS4, ADAMTSL3, AFMID, AGBL4, AGO3, AK9, AL353898.1, AL354828.2, ALG14, AMD1P4, AP006285.1, AP006285.2, AP1M1, AP4S1, APOOL, ARL17B,
ASB18, ASB3, ASPA, ATP1A4, BCAS4, BNIP3P28, C12orf76, C15orf40, C1orf167, C2CD3, C2orf81, C2orf92, C4orf36, C5AR2, CA5B, CACNA1A, CCDC122, CCDC30, CCNB3P1, CDHR4, CDKL5, CEACAM22P, CFAP69, CFAP92, CFAP97D1,
CHST12, CLN3, CLN5, CLNK, CMB9-22P13.1, CMC2, CNKSR3, CNR2, CRYBB2P1, CTC-281F24.3, CTD-2245F17.3, CTD-2521M24.4, CYB5R5, CYSLTR1, DAPK2, DHODH, DISP2, DLEU1, DMAC2L, EFCAB11, EFCAB12, F2RL3, FAAP24, FAM221A, FAM228B,
FBXL18, FBXL20, FBXO48, FOXL2NB, FTO, GABPB2, GALR1, GEMIN6, GPR155, GTF2IRD2, GUSBP5, HCAR1, HELB, HERC2P5, HERC2P8, HMGB1P39, HNRNPA1P54, HYKK, HYPK, IDO2, IFT22, IZUMO2, KB-1980E6.2, KCNG4, KCTD19,
KIAA1328, KIF6, KIR3DX1, KPNA5, KRTAP9-6, LINC02210, LINC03042, LRRC36, LRRC57, LYPD5, LYRM7, MAS1, MBD5, MCF2L2, MDM4, MDS2, METTL21A, METTL2B, MGAT4C, MGC2752, MOGAT3, MORN3, MPLKIP, MPV17L, MRLN,
MRPS17P1, MTND4P30, MTO1, MYLK3, MYO3B, N4BP2L2, NDUFV3, NEK5, NKAP, NMNAT1, NPAP1, NPFFR1, NSRP1, NUGGC, ODF2L, OLA1P2, OLA1P3, OPA3, OPHN1, OR7D2, OR7E94P, ORAI2, ORC4, ORC6, P2RX5-TAX1BP3,
PAAF1, PARP15, PCDHA4, PCDHA9, PCDHB1, PCDHB13, PCDHGA6, PCDHGA8, PDCD6IPP2, PDE11A, PDE4C, PEX26, PGBD4, PKD1L2, PLEKHD1, PLEKHM1P1, POLN, POLR2J3, PPP5D1P, RAD51D, RASGRP3, RBM22P2, RILPL1, RP1-296G17.3, RP1-34L19.1,
RP11-111M22.2, RP11-153I24.5, RP11-153M7.3, RP11-15G8.1, RP11-229P13.2, RP11-270M14.1, RP11-286N22.8, RP11-2I17.1, RP11-307A17.2, RP11-331G2.6, RP11-566K19.12, RP11-570L14.1, RP11-586D19.1, RP5-1000K24.2, RPL21P122, RPP14, RPS6KA5, RRN3P1, SBF2, SCAND2P, SENP7, SFT2D2, SH2D3A, SHE, SHISA9,
SLC14A2, SLC25A16, SLC25A45, SLC27A5, SLC35E3, SLC36A2, SLC60A2, SLC9A4, SLFN12L, SPACA6, SPATA6L, SPC25, SPINK9, SPIRE2, SPRYD4, SSTR2, SULT1B1, SUZ12P1, TAS2R4, TBC1D8B, TCAF2, TCEANC2, TCF23, TLCD2, TMC7,
TMEM105, TMEM116, TMEM120B, TMEM192, TMEM212, TMEM213, TMEM266, TMEM68, TOGARAM2, TPTE2P2, TRIM72, TRIM73, TSLIG3C, TSPAN10, TTC7B, U2AF1L4, USHBP1, USP8, WDPCP, WTIP, XKR9, XPNPEP3, YIPF4, YWHAQP5, ZBTB20,
ZBTB8A, ZBTB8B, ZC3H12D, ZC3H8, ZDHHC24, ZKSCAN3, ZNF101, ZNF169, ZNF26, ZNF264, ZNF268, ZNF273, ZNF283, ZNF320, ZNF333, ZNF347, ZNF37BP, ZNF382, ZNF383, ZNF396, ZNF397, ZNF431, ZNF445, ZNF506, ZNF527,
ZNF554, ZNF556, ZNF562, ZNF665, ZNF674, ZNF675, ZNF70, ZNF713, ZNF716, ZNF726, ZNF766, ZNF774, ZNF785, ZNF788P, ZNF791, ZNF793, ZNF8, ZNF814, ZNF829, ZNF844, ZNF850, ZNF891, ZNF969P, ZNF99
